Transcription factor: EP400 (E1A binding protein p400) (part 2 of 3)
Species: Homo sapiens
Database: TFLink, small- and large-scale evidence

Targets, continued:
GRIK3, GRIK5, GRIN2A, GRIN2C, GRINA, GRIP1, GRIPAP1, GRK2, GRK3, GRK4, GRK5, GRK6, GRM2, GRM3, GRM4, GRM7, GRN, GRP, GRPEL1, GRPEL2, GRSF1, GRWD1, GSDMA, GSDME, GSE1,
GSG1, GSG1L2, GSK3A, GSKIP, GSN, GSPT1, GSR, GSS, GSTA4, GSTCD, GSTK1, GSTO1, GSTO2, GSTP1, GSTZ1, GTF2A1, GTF2A2, GTF2B, GTF2F1, GTF2F2, GTF2H1, GTF2H2C, GTF2H3, GTF2H4, GTF2I,
GTF2IRD1, GTF2IRD2B, GTF3A, GTF3C1, GTF3C2, GTF3C3, GTF3C4, GTF3C5, GTF3C6, GTPBP1, GTPBP10, GTPBP2, GTPBP3, GTPBP4, GTPBP6, GTPBP8, GTSE1, GTSF1, GUCD1, GUCY1A1, GUCY1A2, GUCY1B1, GUF1, GUK1, GUSB,
GVQW3, GXYLT1, GXYLT2, GYPA, GYS1, GZF1, H1-0, H1-10, H1-4, H2AC11, H2AC12, H2AC20, H2AC25, H2AC7, H2AX, H2AZ1, H2AZ2, H2BC11, H2BC12, H2BC15, H2BC21, H2BC26, H2BC4, H3-3A, H3C1,
H4C1, HACD2, HACD3, HACE1, HACL1, HACL2, HADH, HADHA, HADHB, HAGH, HAGHL, HAPLN1, HAPLN3, HAPSTR1, HARBI1, HARS1, HARS2, HAS2, HAS3, HASPIN, HAT1, HAUS1, HAUS2, HAUS3, HAUS4,
HAUS5, HAUS6, HAUS7, HAUS8, HAVCR2, HAX1, HBEGF, HBP1, HBS1L, HCCS, HCFC1, HCFC1R1, HCFC2, HCN3, HDAC1, HDAC10, HDAC11, HDAC2, HDAC3, HDAC4, HDAC5, HDAC6, HDAC7, HDAC8, HDAC9,
HDDC2, HDDC3, HDGF, HDGFL2, HDGFL3, HDHD5, HDIP1, HDLBP, HEATR1, HEATR3, HEATR4, HEATR5A, HEATR5B, HEATR6, HEBP1, HEBP2, HECA, HECTD1, HECTD2, HECTD3, HECTD4, HECW2, HELLS, HELQ, HEMK1,
HEMK2, HERC1, HERC3, HERC4, HERPUD1, HERPUD2, HES1, HES4, HES6, HEXA, HEXB, HEXD, HEXIM1, HEXIM2, HEY1, HEY2, HEYL, HGH1, HGS, HGSNAT, HHAT, HIBADH, HIBCH, HIC1, HID1,
HIF1A, HIF1AN, HIGD1A, HIGD1B, HIGD1C, HIGD2A, HIGD2B, HIKESHI, HILPDA, HINFP, HINT1, HINT2, HINT3, HIP1R, HIPK1, HIPK2, HIPK3, HIRA, HIRIP3, HIVEP1, HIVEP3, HJURP, HJV, HK1, HLA-DMA,
HLA-DRA, HLCS, HLF, HLTF, HM13, HMBOX1, HMBS, HMCES, HMG20A, HMG20B, HMGA1, HMGB1, HMGB2, HMGB3, HMGCL, HMGCLL1, HMGCR, HMGCS1, HMGN1, HMGN2, HMGN3, HMGN4, HMGN5, HMGXB3, HMGXB4,
HMMR, HMOX2, HNRNPA0, HNRNPA1, HNRNPA2B1, HNRNPA3, HNRNPAB, HNRNPC, HNRNPD, HNRNPDL, HNRNPF, HNRNPH1, HNRNPH2, HNRNPH3, HNRNPK, HNRNPL, HNRNPLL, HNRNPM, HNRNPR, HNRNPU, HNRNPUL1, HNRNPUL2, HNRNPUL2-BSCL2, HOMER1, HOMER2,
HOOK1, HOOK2, HOOK3, HOXA1, HOXA10, HOXA3, HOXA4, HOXA5, HOXA6, HOXA7, HOXA9, HOXC10, HOXC13, HOXC4, HOXC5, HOXC9, HOXD1, HOXD3, HOXD8, HOXD9, HP1BP3, HPCA, HPCAL1, HPDL, HPF1,
HPRT1, HPS1, HPS3, HPS4, HPS5, HPS6, HPSE, HR, HRAS, HRH2, HRK, HROB, HS1BP3, HS2ST1, HS3ST1, HS3ST3A1, HS3ST3B1, HS3ST4, HS3ST5, HSBP1, HSBP1L1, HSCB, HSD11B1L, HSD11B2, HSD17B1,
HSD17B10, HSD17B12, HSD17B4, HSD17B6, HSD17B7, HSD3B7, HSDL2, HSF1, HSF2, HSF2BP, HSF4, HSP90AA1, HSP90AB1, HSP90B1, HSPA12A, HSPA13, HSPA14, HSPA1A, HSPA1B, HSPA2, HSPA4, HSPA4L, HSPA5, HSPA8, HSPA9,
HSPB1, HSPB6, HSPB9, HSPBAP1, HSPBP1, HSPD1, HSPE1, HSPE1-MOB4, HSPG2, HSPH1, HTATIP2, HTATSF1, HTD2, HTR5A, HTRA2, HTT, HUNK, HUS1, HUWE1, HYAL2, HYCC2, HYI, HYKK, HYOU1, HYPK,
IAH1, IARS1, IARS2, IBA57, IBTK, ICA1, ICA1L, ICAM2, ICAM5, ICE1, ICE2, ICMT, ID1, ID2, ID3, ID4, IDE, IDH1, IDH3A, IDH3B, IDH3G, IDI1, IDNK, IDS, IDUA,
IER2, IER3IP1, IER5, IER5L, IFI16, IFI27L1, IFI27L2, IFI30, IFI6, IFIH1, IFIT5, IFITM3, IFNA21, IFNAR1, IFNAR2, IFNLR1, IFRD1, IFRD2, IFT122, IFT140, IFT172, IFT20, IFT22, IFT25, IFT38,
IFT46, IFT52, IFT54, IFT56, IFT57, IFT74, IFT80, IFT88, IFTAP, IGBP1, IGDCC4, IGF1R, IGF2BP3, IGF2R, IGFBP2, IGFBP6, IGFBPL1, IGFL4, IGFLR1, IGHD3-3, IGHJ1, IGHJ2, IGHMBP2, IGKC, IGSF10,
IGSF11, IGSF22, IGSF8, IGSF9, IGSF9B, IK, IKBIP, IKBKB, IKBKE, IKBKG, IKZF3, IKZF4, IKZF5, IL10RA, IL10RB, IL11RA, IL17D, IL17RA, IL17RB, IL17RC, IL17RD, IL18R1, IL1RAP, IL20RB, IL23A,
IL23R, IL4I1, IL4R, IL5, IL5RA, IL6ST, ILF2, ILF3, ILK, ILKAP, ILRUN, IMMP1L, IMMP2L, IMMT, IMP4, IMPA1, IMPA2, IMPACT, IMPDH1, IMPDH2, IMPG2, INA, INAFM1, INCA1, INCENP,
INF2, ING1, ING2, ING3, ING4, ING5, INHA, INHBE, INIP, INKA1, INKA2, INO80, INO80B, INO80B-WBP1, INO80C, INO80D, INO80E, INPP1, INPP5A, INPP5B, INPP5D, INPP5F, INPP5J, INPP5K, INPPL1,
INSIG2, INSM1, INSR, INSRR, INTS1, INTS10, INTS12, INTS13, INTS14, INTS2, INTS3, INTS4, INTS5, INTS6, INTS8, INTS9, IP6K1, IP6K2, IPMK, IPO11, IPO13, IPO4, IPO5, IPO7, IPO8,
IPPK, IQANK1, IQCB1, IQCC, IQCE, IQCH, IQCJ, IQCK, IQCN, IQGAP2, IQGAP3, IQSEC1, IRAK1, IRAK1BP1, IRAK3, IRAK4, IREB2, IRF1, IRF2, IRF2BP1, IRF2BP2, IRF2BPL, IRF3, IRF7, IRF9,
IRGQ, IRS1, IRS2, IRX2, IRX2-DT, IRX3, IRX5, IRX6, ISCA1, ISCU, ISG15, ISG20L2, ISL2, ISLR2, ISOC2, IST1, ISY1, ISYNA1, ITCH, ITFG1, ITFG2, ITGA2B, ITGA3, ITGA4, ITGA6,
ITGA7, ITGAE, ITGAV, ITGB1, ITGB1BP1, ITGB3BP, ITGB4, ITIH1, ITK, ITM2C, ITPA, ITPK1, ITPKA, ITPKB, ITPKC, ITPR1, ITPR2, ITPR3, ITPRIPL1, ITSN1, ITSN2, IVD, IVNS1ABP, IWS1, IZUMO1,
IZUMO4, JADE1, JADE2, JADE3, JAG1, JAG2, JAGN1, JAK1, JAK2, JAK3, JAKMIP1, JAKMIP2, JAM3, JARID2, JAZF1, JDP2, JHY, JKAMP, JMJD1C, JMJD4, JMJD6, JMJD8, JMY, JOSD1, JOSD2,
JPH1, JPT1, JPT2, JRK, JRKL, JSRP1, JTB, JUN, JUNB, JUND, JUP, KANK2, KANSL1, KANSL1L, KANSL2, KANSL3, KANTR, KARS1, KAT14, KAT2A, KAT2B, KAT5, KAT6A, KAT6B, KAT7,
KATNA1, KATNAL1, KATNAL2, KATNB1, KATNBL1, KATNIP, KAZALD1, KBTBD2, KBTBD3, KBTBD4, KBTBD6, KBTBD7, KBTBD8, KCMF1, KCNA2, KCNA3, KCNA4, KCNAB2, KCNB1, KCNB2, KCNC1, KCNC3, KCNC4, KCNG1, KCNG3,
KCNH1, KCNH2, KCNH3, KCNH4, KCNH6, KCNH7, KCNH8, KCNIP2, KCNJ11, KCNJ3, KCNJ4, KCNJ5-AS1, KCNK1, KCNK12, KCNK3, KCNK5, KCNMB2, KCNMB4, KCNN1, KCNN2, KCNN4, KCNQ1, KCNQ3, KCNQ4, KCNS3,
KCNT1, KCNV1, KCP, KCTD1, KCTD10, KCTD11, KCTD12, KCTD13, KCTD15, KCTD16, KCTD2, KCTD20, KCTD21, KCTD3, KCTD5, KCTD6, KCTD7, KCTD8, KCTD9, KDELR1, KDELR2, KDF1, KDM1A, KDM1B, KDM2A,
KDM2B, KDM3A, KDM3B, KDM4A, KDM4B, KDM4C, KDM4D, KDM5A, KDM5B, KDM5C, KDM5D, KDM6B, KDM8, KDSR, KEAP1, KEL, KGD4, KHDC4, KHDRBS1, KHDRBS3, KHK, KHNYN, KHSRP, KIAA0232, KIAA0319,
KIAA0319L, KIAA0513, KIAA0586, KIAA0753, KIAA0825, KIAA1143, KIAA1191, KIAA1328, KIAA1549, KIAA1586, KIAA1614, KIAA1671, KIAA1958, KICS2, KIDINS220, KIF11, KIF13B, KIF14, KIF15, KIF16B, KIF17, KIF18B, KIF1A, KIF1B, KIF1C,
KIF20A, KIF20B, KIF21A, KIF22, KIF23, KIF25, KIF26A, KIF27, KIF2A, KIF2C, KIF3A, KIF3B, KIF3C, KIF4A, KIF5A, KIF9, KIFBP, KIFC1, KIFC3, KIN, KIRREL2, KISS1, KISS1R, KITLG, KIZ,
KLC1, KLC2, KLC4, KLF10, KLF11, KLF13, KLF16, KLF2, KLF3, KLF4, KLF5, KLF6, KLF7, KLHDC1, KLHDC10, KLHDC2, KLHDC3, KLHDC4, KLHDC8A, KLHDC8B, KLHL11, KLHL12, KLHL17, KLHL18, KLHL2,
KLHL20, KLHL21, KLHL22, KLHL23, KLHL24, KLHL25, KLHL27, KLHL32, KLHL35, KLHL42, KLHL7, KLHL8, KLHL9, KLK12, KLK2, KLLN, KLRG1, KMT2A, KMT2B, KMT2C, KMT2D, KMT2E, KMT5A, KMT5B, KMT5C,
KNL1, KNOP1, KNSTRN, KNTC1, KPNA1, KPNA2, KPNA3, KPNA4, KPNA5, KPNA6, KPNB1, KPTN, KRABD2, KRABD3, KRABD4, KRABD5, KRAS, KRCC1, KREMEN2, KRI1, KRIT1, KRR1, KRT18, KRT19, KRT7,
KRT73, KRT8, KRTAP10-8, KRTAP12-1, KRTAP12-2, KRTAP2-2, KRTAP2-3, KRTAP2-4, KRTCAP2, KSR2, KTI12, KTN1, KXD1, KYAT1, KYAT3, KYNU, L2HGDH, L3HYPDH, L3MBTL1, L3MBTL2, L3MBTL4, LACC1, LACTB, LACTB2, LAGE3,
LAMA3, LAMA5, LAMB1, LAMB2, LAMB3, LAMP1, LAMP3, LAMTOR1, LAMTOR2, LAMTOR3, LAMTOR5, LANCL1, LANCL2, LANCL3, LAP3, LAPTM4A, LAPTM4B, LARGE1, LARP1, LARP1B, LARP4, LARP4B, LARP7, LARS1, LARS2,
LAS1L, LASP1, LATS1, LAX1, LBH, LBR, LBX2, LCA5, LCA5L, LCLAT1, LCMT1, LCMT2, LCN15, LCN8, LCOR, LCORL, LCP1, LDAH, LDB1, LDHA, LDHB, LDLR, LDLRAD3, LDLRAD4, LEKR1,
LEMD2, LEMD3, LENG8, LEO1, LEPR, LEPROT, LEPROTL1, LETM1, LETM2, LETMD1, LFNG, LGALS1, LGALS3BP, LGR6, LHFPL3, LHFPL4, LHFPL5, LHPP, LHX2, LHX3, LHX9, LIAS, LIAT1, LIG1, LIG3,
LIG4, LIMA1, LIMCH1, LIMD1, LIMD2, LIMK1, LIMK2, LIMS1, LIN28B, LIN37, LIN52, LIN54, LIN7B, LIN7C, LIN9, LINC02693, LINGO1, LINS1, LIPA, LIPE, LIPT1, LIPT2, LIX1L, LLGL1, LLGL2,
LLPH, LMAN1, LMAN1L, LMAN2, LMBR1, LMBRD1, LMBRD2, LMF1, LMF2, LMLN, LMNA, LMNB1, LMNB2, LMNTD2, LMO1, LMO3, LMO4, LMO7, LMTK2, LMTK3, LNP1, LNPEP, LNPK, LNX2, LOC102724594,
LOC441493, LOC730098, LONP1, LONP2, LONRF1, LONRF2, LOXHD1, LOXL1, LOXL3, LPAR1, LPAR2, LPCAT1, LPCAT3, LPCAT4, LPGAT1, LPIN1, LPIN2, LPL, LPXN, LRATD2, LRBA, LRCH1, LRCH4, LRFN2, LRFN3,
LRFN4, LRFN5, LRG1, LRGUK, LRIG1, LRIG2, LRMDA, LRP10, LRP12, LRP2BP, LRP3, LRP6, LRP8, LRPAP1, LRPPRC, LRR1, LRRC1, LRRC14, LRRC20, LRRC23, LRRC26, LRRC27, LRRC28, LRRC37A3, LRRC37B,
LRRC38, LRRC3B, LRRC4, LRRC40, LRRC41, LRRC42, LRRC43, LRRC45, LRRC46, LRRC47, LRRC49, LRRC4C, LRRC56, LRRC57, LRRC58, LRRC59, LRRC61, LRRC63, LRRC7, LRRC74B, LRRC8A, LRRC8B, LRRC8C, LRRC8D, LRRCC1,
LRRFIP2, LRRIQ1, LRRIQ3, LRRN1, LRRTM3, LRSAM1, LRTOMT, LRWD1, LSG1, LSM1, LSM10, LSM11, LSM14A, LSM14B, LSM2, LSM3, LSM4, LSM5, LSM6, LSM7, LSM8, LSP1, LSR, LSS, LTA4H,
LTAP1, LTB4R, LTBP3, LTBP4, LTBR, LTN1, LTO1, LTV1, LUC7L, LUC7L2, LUC7L3, LURAP1, LUZP1, LUZP2, LYAR, LYPD3, LYPD5, LYPD6, LYPD6B, LYPLA2, LYPLAL1, LYRM1, LYRM2, LYRM4, LYRM7,
LYRM9, LYSET, LYSMD1, LYSMD2, LYSMD3, LYSMD4, LZIC, LZTFL1, LZTR1, LZTS1, LZTS2, M6PR, MACF1, MACIR, MACO1, MACROD1, MACROH2A1, MACROH2A2, MAD2L1, MAD2L1BP, MAD2L2, MADCAM1, MADD, MAEA, MAF,
MAF1, MAFA, MAFB, MAFF, MAFG, MAFK, MAG, MAGEA12, MAGEB2, MAGED1, MAGED2, MAGEH1, MAGI1, MAGI3, MAGIX, MAGOH, MAGOHB, MAIP1, MAK, MAK16, MAL2, MALSU1, MALT1, MAMDC4, MAML1,
MAML3, MAMSTR, MAN1A1, MAN1A2, MAN1B1, MAN1C1, MAN2A1, MAN2A2, MAN2B1, MAN2C1, MANBAL, MANEAL, MANF, MANSC1, MAP1A, MAP1B, MAP1LC3A, MAP1LC3B, MAP1LC3B2, MAP1S, MAP2K1, MAP2K2, MAP2K3, MAP2K4, MAP2K5,
MAP2K7, MAP3K11, MAP3K12, MAP3K14, MAP3K2, MAP3K21, MAP3K3, MAP3K5, MAP3K6, MAP3K7, MAP3K8, MAP3K9, MAP4, MAP4K1, MAP4K2, MAP4K3, MAP4K4, MAP4K5, MAP7D1, MAP7D2, MAPDA, MAPK1, MAPK10, MAPK11, MAPK12,
MAPK13, MAPK14, MAPK1IP1L, MAPK3, MAPK4, MAPK6, MAPK7, MAPK8, MAPK8IP1, MAPK8IP3, MAPK9, MAPKAP1, MAPKAPK3, MAPKAPK5, MAPKBP1, MAPRE1, MAPRE2, MAPT, MARCHF1, MARCHF10, MARCHF2, MARCHF5, MARCHF6, MARCHF7, MARCHF8,
MARCHF9, MARCKS, MARCKSL1, MARF1, MARK1, MARK2, MARK3, MARK4, MARS1, MARS2, MARVELD1, MARVELD2, MARVELD3, MASP1, MASP2, MAST1, MAST2, MAST4, MASTL, MAT2A, MAT2B, MATCAP1, MATCAP2, MATN1, MATN4,
MATR3, MAU2, MAVS, MAX, MAZ, MB, MB21D2, MBD1, MBD2, MBD3, MBD3L1, MBD4, MBD5, MBD6, MBIP, MBLAC1, MBLAC2, MBNL1, MBNL3, MBOAT2, MBOAT7, MBTD1, MBTPS1, MBTPS2, MC1R,
MC2R, MCAM, MCAT, MCC, MCCC1, MCCC2, MCEE, MCF2L, MCF2L2, MCFD2, MCL1, MCM10, MCM2, MCM3, MCM3AP, MCM4, MCM5, MCM6, MCM7, MCM8, MCM9, MCMBP, MCOLN1, MCPH1, MCRIP1,
MCRIP2, MCRS1, MCTS1, MCUB, MCUR1, MDC1, MDH1, MDH1B, MDH2, MDM2, MDM4, MDN1, MDP1, ME2, ME3, MEA1, MEAF6, MECOM, MECP2, MECR, MED1, MED10, MED11, MED12, MED13,
MED13L, MED14, MED15, MED16, MED18, MED19, MED20, MED21, MED22, MED23, MED24, MED25, MED26, MED27, MED28, MED31, MED4, MED6, MED7, MED8, MED9, MEF2A, MEF2B, MEF2C, MEF2D,
MEGF10, MEGF11, MEGF6, MEGF8, MEGF9, MEIS1, MEIS2, MELK, MELTF, MEMO1, MEN1, MEPCE, MESD, MEST, METAP1, METAP1D, METAP2, METTL1, METTL13, METTL14, METTL15, METTL16, METTL17, METTL18, METTL21A,
METTL22, METTL23, METTL25, METTL25B, METTL26, METTL2A, METTL2B, METTL3, METTL4, METTL5, METTL6, METTL8, METTL9, MEX3A, MEX3B, MEX3C, MEX3D, MFAP1, MFAP2, MFAP3L, MFAP4, MFF, MFGE8, MFN1, MFN2,
MFNG, MFSD1, MFSD11, MFSD12, MFSD2A, MFSD6, MFSD8, MGA, MGAT1, MGAT2, MGAT4A, MGAT4B, MGAT4C, MGAT5, MGME1, MGRN1, MGST1, MGST3, MIA2, MIA3, MIB1, MIB2, MICAL1, MICAL2, MICAL3,
MICALL1, MICALL2, MICOS10, MICOS10-NBL1, MICOS13, MICU1, MICU2, MICU3, MID1IP1, MIDEAS, MIDN, MIEF1, MIEF2, MIEN1, MIER1, MIER2, MIER3, MIF, MIF4GD, MIGA1, MIGA2, MIMS1, MINAR1, MINDY1, MINDY2,
MINDY3, MINK1, MIOS, MIP, MIPEP, MIR1915HG, MIS12, MIS18A, MIS18BP1, MISFA, MISO1, MISP, MISP3, MITD1, MITF, MIX23, MKI67, MKKS, MKLN1, MKNK1, MKNK2, MKRN1, MKRN2, MKRN3, MLEC,
MLF1, MLF2, MLH1, MLH3, MLIP, MLLT1, MLLT10, MLLT3, MLLT6, MLPH, MLST8, MLX, MLXIP, MLXIPL, MLYCD, MMAB, MMACHC, MMADHC, MMD, MME, MMGT1, MMP11, MMP16, MMP23B, MMP25,
MMP26, MMRN1, MMRN2, MMS19, MMS22L, MMUT, MNAT1, MND1, MNMIP1, MNS1, MNT, MNX1, MOAP1, MOB1A, MOB1B, MOB3A, MOB3B, MOB4, MOCS2, MOCS3, MOGS, MOK, MON1A, MON1B, MON2,
MORC2, MORC3, MORC4, MORF4L1, MORF4L2, MORN1, MORN3, MOSMO, MOSPD1, MOSPD2, MOSPD3, MOV10, MOV10L1, MPC1, MPC2, MPDU1, MPDZ, MPG, MPHOSPH10, MPHOSPH6, MPHOSPH8, MPHOSPH9, MPI, MPLKIP, MPND,
MPP1, MPPE1, MPPED2, MPRIP, MPST, MPV17, MPV17L2, MPZL1, MPZL3, MRC2, MREG, MRFAP1, MRFAP1L1, MRGBP, MRGPRE, MRI1, MRM1, MRM2, MRM3, MRNIP, MROH1, MROH8, MRPL1, MRPL10, MRPL11,
MRPL12, MRPL13, MRPL14, MRPL15, MRPL16, MRPL17, MRPL18, MRPL19, MRPL2, MRPL20, MRPL21, MRPL22, MRPL24, MRPL27, MRPL28, MRPL3, MRPL30, MRPL32, MRPL33, MRPL34, MRPL35, MRPL36, MRPL37, MRPL38, MRPL39,
MRPL4, MRPL40, MRPL41, MRPL42, MRPL43, MRPL44, MRPL45, MRPL46, MRPL47, MRPL48, MRPL49, MRPL51, MRPL52, MRPL53, MRPL54, MRPL55, MRPL57, MRPL58, MRPL9, MRPS10, MRPS11, MRPS12, MRPS14, MRPS15, MRPS16,
MRPS17, MRPS18A, MRPS18B, MRPS18C, MRPS2, MRPS21, MRPS22, MRPS23, MRPS24, MRPS25, MRPS26, MRPS27, MRPS28, MRPS30, MRPS31, MRPS33, MRPS34, MRPS35, MRPS5, MRPS6, MRPS7, MRPS9, MRRF, MRS2, MRTFA,
MRTFB, MRTO4, MS4A6A, MSANTD2, MSANTD3, MSANTD4, MSH2, MSH3, MSH5, MSH6, MSI1, MSI2, MSL1, MSL2, MSL3, MSLNL, MSMO1, MSMP, MSRB1, MST1, MSTO1, MT1F, MT1X, MT2A, MT3,
MTA2, MTA3, MTAP, MTBP, MTCH1, MTCH2, MTCL1, MTCL2, MTCL3, MTCP1, MTDH, MTERF1, MTERF2, MTERF3, MTERF4, MTF1, MTF2, MTFP1, MTFR1L, MTFR2, MTG1, MTG2, MTHFD1, MTHFD1L, MTHFD2,
MTHFD2L, MTHFR, MTHFS, MTHFSD, MTIF2, MTIF3, MTLN, MTM1, MTMR12, MTMR14, MTMR2, MTMR3, MTMR4, MTMR7, MTMR9, MTNAP1, MTO1, MTOR, MTPAP, MTPN, MTR, MTRES1, MTREX, MTRF1, MTRF1L,
MTRFR, MTRNR2L13, MTRR, MTSS1, MTSS2, MTTP, MTURN, MTUS1, MTX1, MTX2, MTX3, MUC1, MUC4, MUL1, MUS81, MUTYH, MVB12A, MVD, MVK, MXD1, MXD3, MXD4, MXI1, MXRA7, MXRA8,
MYB, MYBBP1A, MYBL1, MYBL2, MYC, MYCBP2, MYCL, MYCN, MYDGF, MYEF2, MYEOV, MYG1, MYH10, MYH14, MYH7B, MYH9, MYL12A, MYL12B, MYL5, MYL6, MYL6B, MYLIP, MYLK, MYLK2, MYMX,
MYNN, MYO10, MYO15A, MYO15B, MYO18A, MYO19, MYO1B, MYO1C, MYO1D, MYO1E, MYO5A, MYO5C, MYO6, MYO7B, MYO9A, MYO9B, MYPOP, MYSM1, MYT1, MYT1L, MZF1, MZT1, MZT2A, MZT2B, N4BP1,
N4BP2, N4BP2L2, NAA10, NAA15, NAA16, NAA20, NAA25, NAA30, NAA35, NAA38, NAA50, NAA60, NAALADL2, NAB1, NAB2, NABP2, NACA, NACC2, NADK, NADK2, NAE1, NAF1, NAGK, NAGLU, NAGPA,
NAGS, NAIF1, NALF2, NAMPT, NANOS1, NANOS3, NANP, NANS, NAP1L1, NAP1L3, NAP1L4, NAPA, NAPB, NAPEPLD, NAPG, NARF, NARS1, NARS2, NAT10, NAT14, NAT16, NAT9, NATD1, NAV1, NAV2,
NAXD, NAXE, NBAS, NBDY, NBEA, NBEAL1, NBEAL2, NBN, NBPF11, NBPF12, NBPF3, NBPF9, NBR1, NCAM1, NCAPD2, NCAPD3, NCAPG, NCAPH, NCAPH2, NCBP1, NCBP2, NCBP2AS2, NCBP3, NCDN, NCK1,
NCK2, NCKAP1, NCKAP5L, NCKIPSD, NCLN, NCMAP, NCOA1, NCOA2, NCOA3, NCOA4, NCOA5, NCOA6, NCOA7, NCOR1, NCOR2, NCSTN, NDC1, NDC80, NDE1, NDEL1, NDOR1, NDRG1, NDRG3, NDRG4, NDST1,
NDST2, NDST3, NDUFA1, NDUFA10, NDUFA11, NDUFA12, NDUFA13, NDUFA2, NDUFA3, NDUFA5, NDUFA6, NDUFA7, NDUFA9, NDUFAB1, NDUFAF1, NDUFAF2, NDUFAF3, NDUFAF4, NDUFAF5, NDUFAF6, NDUFAF7, NDUFB1, NDUFB10, NDUFB11, NDUFB2,
NDUFB3, NDUFB5, NDUFB6, NDUFB7, NDUFB9, NDUFC1, NDUFC2, NDUFC2-KCTD14, NDUFS1, NDUFS2, NDUFS3, NDUFS5, NDUFS6, NDUFS7, NDUFS8, NDUFV1, NDUFV2, NDUFV3, NEBL, NECAB1, NECAB3, NECAP1, NECAP2, NECTIN1, NEDD1,
NEDD4, NEDD8, NEDD8-MDP1, NEFH, NEFL, NEFM, NEGR1, NEIL1, NEIL3, NEK11, NEK2, NEK3, NEK4, NEK5, NEK6, NEK7, NEK8, NEK9, NELFA, NELFB, NELFCD, NELFE, NELL2, NEMF, NEMP1,
NEMP2, NEO1, NETO1, NETO2, NEU1, NEU3, NEURL1, NEURL1B, NEURL2, NEURL4, NEUROD1, NEUROD2, NEUROD6, NF1, NF2, NFASC, NFAT5, NFATC2IP, NFATC3, NFATC4, NFE2L1, NFE2L2, NFE2L3, NFIA, NFIB,
NFIC, NFIL3, NFIX, NFKB1, NFKB2, NFKBIA, NFKBID, NFKBIE, NFKBIL1, NFKBIZ, NFS1, NFU1, NFX1, NFXL1, NFYA, NFYB, NFYC, NGDN, NGLY1, NGRN, NHEJ1, NHLH1, NHLRC1, NHLRC2, NHLRC3,
NHP2, NHS, NHSL1, NHSL3, NIBAN2, NIBAN3, NICN1, NICOL1, NIF3L1, NIFK, NIM1K, NIN, NINJ1, NINL, NIP7, NIPA1, NIPA2, NIPAL2, NIPAL3, NIPAL4, NIPBL, NIPSNAP1, NISCH, NIT1, NKAIN1,
NKAIN2, NKAIN4, NKAP, NKAPD1, NKD2, NKIRAS1, NKIRAS2, NKRF, NKTR, NKX3-2, NKX6-1, NKX6-3, NLE1, NLGN1, NLGN2, NLGN4Y, NLK, NLN, NLRP1, NLRP10, NLRP12, NLRP14, NLRP2, NLRP3, NLRP7,
NLRX1, NMD3, NME1, NME2, NME3, NME4, NME6, NME7, NMNAT1, NMNAT3, NMRAL1, NMRK1, NMRK2, NMT1, NMT2, NNMT, NNT, NOA1, NOAZFP, NOB1, NOC2L, NOC3L, NOC4L, NOCT, NOD1,
NOL10, NOL11, NOL12, NOL3, NOL4, NOL4L, NOL6, NOL7, NOL8, NOL9, NOLC1, NOM1, NOMO2, NONO, NOP10, NOP14, NOP16, NOP2, NOP53, NOP56, NOP58, NOP9, NOPCHAP1, NOS1AP, NOSIP,
NOTCH1, NOTUM, NOVA1, NOXA1, NOXO1, NPAS1, NPAS4, NPAT, NPC1, NPDC1, NPEPL1, NPEPPS, NPHP1, NPHP3, NPHP4, NPHS1, NPIPB2, NPL, NPLOC4, NPM1, NPM2, NPM3, NPNT, NPPA, NPPC,
NPR2, NPRL2, NPRL3, NPTN, NPW, NQO2, NR1D1, NR1D2, NR1H2, NR1H3, NR1I2, NR2C1, NR2C2, NR2C2AP, NR2F6, NR3C1, NR3C2, NR4A1, NR4A2, NR4A3, NR6A1, NRARP, NRAS, NRBF2, NRBP1,
NRBP2, NRCAM, NRDC, NRDE2, NREP, NRF1, NRG1, NRG3, NRIP1, NRIP2, NRIP3, NRM, NRN1, NRN1L, NRP1, NRSN2, NRXN1, NRXN2, NRXN3, NSA2, NSD2, NSD3, NSDHL, NSFL1C, NSL1,
NSMAF, NSMCE1, NSMCE2, NSMCE3, NSMCE4A, NSMF, NSRP1, NSUN2, NSUN3, NSUN4, NSUN5, NSUN6, NSUN7, NT5C, NT5C3A, NT5C3B, NT5DC2, NT5DC3, NT5M, NTAN1, NTAQ1, NTHL1, NTMT1, NTN4, NTPCR,
NTRK1, NUAK2, NUB1, NUBP1, NUBP2, NUBPL, NUCB1, NUCB2, NUCKS1, NUCLEOLIN, NUDC, NUDCD1, NUDCD2, NUDCD3, NUDT1, NUDT10, NUDT11, NUDT13, NUDT14, NUDT16L1, NUDT17, NUDT18, NUDT19, NUDT2, NUDT22,
NUDT3, NUDT4, NUDT4B, NUDT5, NUDT6, NUDT7, NUDT9, NUF2, NUFIP1, NUFIP2, NUMA1, NUMBL, NUP107, NUP133, NUP153, NUP155, NUP160, NUP188, NUP205, NUP210, NUP214, NUP35, NUP37, NUP42, NUP43,
NUP54, NUP58, NUP62, NUP85, NUP88, NUP93, NUP98, NUS1, NUSAP1, NUTF2, NUTM1, NVL, NXF1, NXN, NXPE3, NXPH1, NXPH4, NXT2, NYAP2, OARD1, OAS3, OAT, OAZ1, OAZ2, OAZ3,
OBI1, OBSCN, OBSL1, OC90, OCA2, OCC1, OCEL1, OCIAD1, OCIAD2, OCLN, ODAD1, ODAD3, ODAD4, ODC1, ODF2L, ODR4, OFD1, OGA, OGDH, OGFOD1, OGFOD2, OGFOD3, OGFR, OGG1, OGT,
OIP5, OLA1, OLFM1, OLFM2, OLFML2B, OMA1, ONECUT1, ONECUT2, OPA1, OPA3, OPHN1, OPLAH, OPN3, OPRL1, OR1E2, OR5H6, OR6P1, OR7A5, ORAI1, ORAI2, ORC1, ORC2, ORC3, ORC4, ORC5,
ORC6, ORMDL1, ORMDL2, ORMDL3, OS9, OSBP2, OSBPL10, OSBPL11, OSBPL1A, OSBPL2, OSBPL3, OSBPL6, OSBPL7, OSBPL8, OSBPL9, OSCAR, OSCP1, OSER1, OSGEP, OSGEPL1, OSGIN1, OSGIN2, OST4, OSTC, OSTF1,
OTOP2, OTUB1, OTUB2, OTUD1, OTUD3, OTUD4, OTUD5, OTUD6B, OTUD7A, OTUD7B, OTX1, OXA1L, OXLD1, OXNAD1, OXR1, OXSM, OXSR1, P2RX4, P2RX6, P2RY6, P3H1, P3H3, P3H4, P4HA1, P4HA2,
P4HB, P4HTM, PA2G4, PAAF1, PAAT, PABIR1, PABPC1, PABPC1L, PABPC4, PABPC4L, PABPN1, PACRG, PACRGL, PACS1, PACS2, PACSIN1, PACSIN2, PADI2, PAFAH1B1, PAFAH1B2, PAFAH1B3, PAFAH2, PAGR1, PAIP1, PAIP2,
PAK1, PAK1IP1, PAK2, PAK4, PAK6, PALB2, PALLD, PALM2AKAP2, PALMD, PAM, PAM16, PAN2, PAN3, PANK1, PANK2, PANK3, PANO1, PANX1, PAOX, PAPOLA, PAPOLG, PAPSS1, PAQR4, PAQR8, PAQR9,
PARD3, PARD6B, PARD6G, PARG, PARK7, PARL, PARN, PARP1, PARP10, PARP11, PARP12, PARP16, PARP2, PARP3, PARP4, PARP6, PARP9, PARPBP, PARS2, PARVB, PASK, PATJ, PATL1, PATL2, PATZ1,
PAWR, PAX1, PAX6, PAX8, PAX9, PAXBP1, PAXX, PBDC1, PBK, PBLD, PBRM1, PBX1, PBX2, PBX3, PC, PCBD1, PCBD2, PCBP1, PCBP2, PCBP4, PCCB, PCDH10, PCDH11X, PCDH18, PCDH7,
PCDH8, PCDH9, PCDHA10, PCDHA13, PCDHA5, PCDHAC1, PCDHB2, PCDHGC3, PCDHGC4, PCED1A, PCED1B, PCF11, PCGF1, PCGF2, PCGF3, PCGF5, PCGF6, PCID2, PCIF1, PCK2, PCLAF, PCLO, PCM1, PCMT1, PCMTD1,
PCMTD2, PCNA, PCNP, PCNT, PCNX2, PCNX4, PCOLCE, PCSK1, PCSK2, PCSK4, PCSK6, PCSK7, PCSK9, PCTP, PCYOX1, PCYOX1L, PCYT1A, PCYT2, PDAP1, PDCD10, PDCD11, PDCD2, PDCD2L, PDCD5, PDCD6,
PDCD6IP, PDCD7, PDCL, PDCL3, PDE11A, PDE12, PDE2A, PDE3A, PDE3B, PDE4A, PDE4C, PDE4DIP, PDE5A, PDE6B, PDE6C, PDE6D, PDE7A, PDE8A, PDE9A, PDF, PDGFA, PDGFD, PDHA1, PDHB, PDHX,
PDIA3, PDIA4, PDIA5, PDIA6, PDIK1L, PDK1, PDK2, PDK3, PDLIM3, PDLIM5, PDP1, PDPK1, PDPR, PDRG1, PDS5A, PDS5B, PDSS1, PDSS2, PDXDC1, PDXK, PDXP, PDZD11, PDZD2, PDZD4, PDZD7,
PDZD8, PEAK1, PEDS1, PEDS1-UBE2V1, PEF1, PEG10, PEG3, PELI1, PELI3, PELP1, PEMT, PEPD, PER1, PER2, PER3, PES1, PET100, PET117, PEX1, PEX10, PEX11B, PEX11G, PEX12, PEX13, PEX14,
PEX16, PEX19, PEX2, PEX26, PEX3, PEX39, PEX5, PEX5L, PEX6, PEX7, PFAS, PFDN2, PFDN4, PFDN5, PFDN6, PFKFB2, PFKFB3, PFKFB4, PFKM, PFKP, PFN1, PFN2, PFN4, PGAM1, PGAM5,
PGAP1, PGAP2, PGAP3, PGAP4, PGAP6, PGBD1, PGBD2, PGBD4, PGBD5, PGD, PGGT1B, PGK1, PGLS, PGM1, PGM2, PGM2L1, PGM3, PGP, PGPEP1, PGRMC2, PGS1, PHACTR2, PHACTR4, PHAF1, PHB1,
PHB2, PHC1, PHC2, PHC3, PHF1, PHF10, PHF12, PHF13, PHF14, PHF19, PHF20, PHF20L1, PHF21A, PHF21B, PHF23, PHF3, PHF5A, PHF6, PHF7, PHF8, PHGDH, PHIP, PHKA1, PHKB, PHKG2,
PHLDA1, PHLDA3, PHLDB1, PHLDB2, PHLDB3, PHLPP1, PHLPP2, PHOSPHO2, PHPT1, PHRF1, PHTF1, PHTF2, PHYH, PHYHD1, PHYHIPL, PHYKPL, PI4K2B, PI4KA, PI4KB, PIAS1, PIAS2, PIAS3, PIAS4, PIBF1, PICALM,
PICK1, PIDD1, PIERCE1, PIERCE2, PIEZO1, PIF1, PIGA, PIGB, PIGBOS1, PIGC, PIGG, PIGH, PIGK, PIGL, PIGM, PIGN, PIGO, PIGP, PIGQ, PIGT, PIGU, PIGV, PIGW, PIGX, PIGY,
PIGZ, PIH1D1, PIH1D2, PIK3AP1, PIK3C2B, PIK3C3, PIK3CA, PIK3CB, PIK3IP1, PIK3R1, PIK3R2, PIK3R3, PIK3R4, PIKFYVE, PILRA, PIM1, PIM3, PIMREG, PIN1, PIN4, PINLYP, PINX1, PIP4K2B, PIP4K2C, PIP4P1,
PIP4P2, PIP5KL1, PIPOX, PIR, PISD, PITHD1, PITPNA, PITPNB, PITPNM1, PITPNM2, PITRM1, PITX1, PITX2, PITX3, PIWIL4, PJA1, PJA2, PJVK, PKD1, PKD1L2, PKD2, PKD2L2, PKHD1L1, PKIA, PKIB,
PKM, PKMYT1, PKN1, PKN2, PKN3, PKNOX1, PKP2, PKP3, PKP4, PLA2G12A, PLA2G15, PLA2G4A, PLA2G4E, PLA2G6, PLAA, PLAAT1, PLAC8, PLAG1, PLAGL2, PLAUR, PLBD1, PLBD2, PLCB1, PLCB2, PLCB4,
PLCD1, PLCD3, PLCE1, PLCG2, PLCL2, PLCXD1, PLCXD2, PLD2, PLD3, PLD5, PLD6, PLEC, PLEKHA1, PLEKHA2, PLEKHA3, PLEKHA5, PLEKHA6, PLEKHA7, PLEKHA8, PLEKHB1, PLEKHF1, PLEKHF2, PLEKHG2, PLEKHG4, PLEKHG4B,
PLEKHG5, PLEKHH1, PLEKHH2, PLEKHH3, PLEKHJ1, PLEKHM1, PLEKHM3, PLEKHO1, PLGRKT, PLIN2, PLK1, PLK3, PLK4, PLLP, PLOD1, PLOD2, PLOD3, PLP2, PLPBP, PLPP1, PLPP4, PLPP5, PLPP6, PLPPR1, PLPPR4,
PLRG1, PLS1, PLSCR1, PLSCR2, PLSCR3, PLXDC1, PLXNB1, PLXNB2, PLXNB3, PM20D2, PMAIP1, PMEPA1, PMF1, PMM1, PMM2, PMPCA, PMPCB, PMS1, PMS2, PMVK, PNISR, PNKD, PNKP, PNMA8A, PNMT,
PNN, PNO1, PNP, PNPLA2, PNPLA3, PNPLA4, PNPLA6, PNPLA7, PNPLA8, PNPO, PNPT1, PNRC1, PNRC2, POC1A, POC1B, POC1B-GALNT4, POC5, PODXL, POFUT1, POFUT2, POFUT3, POGK, POGLUT1, POGLUT2, POGZ,
POLA1, POLA2, POLB, POLD1, POLD2, POLD3, POLD4, POLDIP2, POLDIP3, POLE, POLE2, POLE3, POLE4, POLG, POLG2, POLH, POLI, POLK, POLL, POLM, POLN, POLQ, POLR1A, POLR1B, POLR1C,
POLR1D, POLR1E, POLR1F, POLR1G, POLR1H, POLR2A, POLR2B, POLR2C, POLR2D, POLR2E, POLR2F, POLR2G, POLR2H, POLR2I, POLR2J2, POLR2J3, POLR2K, POLR2L, POLR2M, POLR3A, POLR3B, POLR3C, POLR3D, POLR3E, POLR3F,
POLR3G, POLR3GL, POLR3H, POLRMT, POM121, POM121C, POMP, POMT2, POMZP3, POP1, POP4, POP5, POP7, POR, PORCN, POSTN, POT1, POU2AF3, POU2F1, POU2F2, POU3F1, POU3F2, POU4F1, POU4F3, POU6F1,
PPA1, PPA2, PPAN, PPARA, PPARD, PPARGC1B, PPAT, PPCDC, PPDPF, PPEF1, PPFIA1, PPFIA2, PPFIA3, PPFIA4, PPFIBP1, PPHLN1, PPIA, PPIB, PPIC, PPID, PPIE, PPIF, PPIG, PPIH, PPIL2,
PPIL3, PPIL4, PPIL6, PPIP5K2, PPL, PPM1A, PPM1B, PPM1D, PPM1E, PPM1F, PPM1G, PPM1H, PPM1K, PPM1L, PPM1N, PPME1, PPOX, PPP1CA, PPP1CB, PPP1CC, PPP1R10, PPP1R11, PPP1R12A, PPP1R12B, PPP1R12C,
PPP1R13B, PPP1R13L, PPP1R14A, PPP1R14B, PPP1R15A, PPP1R15B, PPP1R16A, PPP1R18, PPP1R2, PPP1R21, PPP1R26, PPP1R35, PPP1R36, PPP1R37, PPP1R3C, PPP1R3D, PPP1R3E, PPP1R3F, PPP1R7, PPP1R8, PPP1R9B, PPP2CB, PPP2R1A, PPP2R1B, PPP2R2A,
PPP2R2C, PPP2R2D, PPP2R3B, PPP2R3C, PPP2R5A, PPP2R5B, PPP2R5C, PPP2R5E, PPP3CA, PPP3CB, PPP3CC, PPP3R1, PPP4R1, PPP4R2, PPP4R3A, PPP4R3B, PPP4R4, PPP5C, PPP5D1P, PPP6C, PPP6R1, PPP6R2, PPP6R3, PPRC1, PPT1,
PPT2, PPTC7, PPWD1, PQBP1, PRAF2, PRAME, PRC1, PRCC, PRCP, PRDM10, PRDM11, PRDM15, PRDM2, PRDM8, PRDX1, PRDX4, PRDX5, PRDX6, PREB, PRELID1, PRELID2, PRELID3A, PRELID3B, PRELP, PREPL,
PRH1, PRICKLE1, PRICKLE2, PRICKLE3, PRICKLE4, PRIM1, PRIM2, PRIMA1, PRIMPOL, PRKAA1, PRKAB1, PRKAB2, PRKACB, PRKAG1, PRKAG2, PRKAR1A, PRKAR1B, PRKCA, PRKCH, PRKCI, PRKCQ, PRKCSH, PRKCZ, PRKD2, PRKD3,
PRKDC, PRKG2, PRKN, PRKRA, PRKRIP1, PRLR, PRMT1, PRMT2, PRMT2IP, PRMT3, PRMT5, PRMT6, PRMT7, PRMT9, PROCA1, PROM1, PRORP, PROSER1, PROSER3, PROX1, PRP4K, PRPF18, PRPF19, PRPF3, PRPF31,
PRPF38A, PRPF38B, PRPF39, PRPF4, PRPF40A, PRPF40B, PRPF6, PRPF8, PRPS1, PRPS2, PRPSAP1, PRPSAP2, PRR11, PRR12, PRR13, PRR14, PRR14L, PRR15L, PRR3, PRR34, PRR36, PRR4, PRR5, PRR5-ARHGAP8, PRR5L,
PRR7, PRRC1, PRRC2A, PRRC2B, PRRC2C, PRRG2, PRRT1, PRRT2, PRRT3, PRSS1, PRSS16, PRSS23, PRSS27, PRSS53, PRSS55, PRTFDC1, PRUNE1, PRUNE2, PRXL2A, PRXL2B, PSAT1, PSCA, PSD, PSEN1, PSEN2,
PSENEN, PSIP1, PSKH1, PSMA1, PSMA2, PSMA3, PSMA4, PSMA5, PSMA6, PSMA7, PSMB1, PSMB10, PSMB3, PSMB4, PSMB5, PSMB6, PSMB7, PSMB8, PSMB9, PSMC1, PSMC2, PSMC3, PSMC3IP, PSMC4, PSMC5,
PSMC6, PSMD1, PSMD10, PSMD11, PSMD12, PSMD13, PSMD14, PSMD2, PSMD3, PSMD4, PSMD5, PSMD6, PSMD7, PSMD8, PSMD9, PSME1, PSME2, PSME3, PSME3IP1, PSME4, PSMF1, PSMG1, PSMG2, PSMG3, PSMG4,
PSPC1, PSPH, PSRC1, PSTK, PTAR1, PTBP1, PTBP2, PTBP3, PTCD1, PTCD2, PTCD3, PTCH1, PTCH2, PTDSS1, PTDSS2, PTEN, PTGER4, PTGES2, PTGES3, PTGES3L, PTGR1, PTGR2, PTGR3, PTK2, PTK2B,
PTK6, PTK7, PTMA, PTMS, PTOV1, PTP4A1, PTP4A2, PTPA, PTPMT1, PTPN1, PTPN11, PTPN12, PTPN18, PTPN2, PTPN21, PTPN4, PTPN6, PTPN7, PTPN9, PTPRA, PTPRD, PTPRG, PTPRK, PTPRM, PTPRS,
PTPRU, PTPRZ1, PTRH2, PTRHD1, PTTG1, PTTG1IP, PUF60, PUM1, PUM2, PUM3, PURA, PURB, PURG, PUS1, PUS10, PUS3, PUS7, PUS7L, PUSL1, PVALEF, PWP1, PWWP2A, PWWP3A, PXMP2, PXMP4,
PXN, PXT1, PYCARD, PYCR1, PYCR2, PYCR3, PYGO2, PYM1, PYROXD1, PYROXD2, PYURF, PYY, QARS1, QDPR, QKI, QNG1, QPCTL, QRFPR, QRICH1, QRSL1, QSER1, QSOX1, QSOX2, QTGAL, QTMAN,
QTRT1, QTRT2, R3HCC1, R3HCC1L, R3HDM1, R3HDM2, RAB10, RAB11A, RAB11B, RAB11FIP1, RAB11FIP2, RAB11FIP3, RAB11FIP4, RAB11FIP5, RAB14, RAB15, RAB18, RAB1A, RAB1B, RAB21, RAB24, RAB25, RAB26, RAB27A, RAB28,
RAB29, RAB2A, RAB2B, RAB30, RAB33A, RAB33B, RAB34, RAB35, RAB39A, RAB3D, RAB3GAP2, RAB3IP, RAB40B, RAB40C, RAB4B, RAB5A, RAB5C, RAB5IF, RAB6A, RAB7A, RAB8A, RAB8B, RAB9A, RAB9B, RABAC1,
RABEP1, RABEP2, RABEPK, RABGAP1, RABGAP1L, RABGEF1, RABGGTA, RABGGTB, RABIF, RABL2A, RABL2B, RABL3, RABL6, RAC1, RAC3, RACGAP1, RACK1, RAD1, RAD17, RAD18, RAD21, RAD23A, RAD23B, RAD50, RAD51,
RAD51AP1, RAD51B, RAD51C, RAD51D, RAD52, RAD54B, RAD54L, RAD9A, RAD9B, RADIL, RAE1, RAF1, RAG1, RAI1, RAI2, RALA, RALBP1, RALGAPA2, RALGAPB, RALGDS, RALGPS1, RALY, RALYL, RAMAC, RAN,
RANBP1, RANBP10, RANBP17, RANBP2, RANBP3, RANBP6, RANBP9, RANGAP1, RANGRF, RAP1B, RAP1GAP, RAP1GAP2, RAP2A, RAP2B, RAPGEF3, RAPGEF4, RAPGEF5, RAPGEF6, RAPGEFL1, RAPH1, RARA, RARB, RARS1, RARS2, RASA1,
RASA2, RASA4, RASAL1, RASAL2, RASD2, RASEF, RASGEF1B, RASGRF1, RASGRP1, RASL10B, RASL11A, RASL11B, RASSF4, RASSF7, RAVER1, RAVER2, RB1, RB1CC1, RBAK, RBAK-RBAKDN, RBBP4, RBBP5, RBBP6, RBBP7, RBBP8,
RBBP9, RBCK1, RBFA, RBFOX1, RBFOX2, RBIS, RBKS, RBL1, RBL2, RBM10, RBM12, RBM12B, RBM14, RBM15, RBM15B, RBM18, RBM19, RBM22, RBM23, RBM25, RBM26, RBM27, RBM28, RBM3, RBM33
